GO Biological Process 2018
Organism: Danio rerio
Source: FishEnrichr
Each entry lists genes annotated to a Gene Ontology biological process.

mapda, prtfdc1a, hprt1l, ada2b, hprt1, ada2a, prtfdc1b, ada (purine ribonucleoside biosynthetic process (GO:0046129))
nxt2, anp32a, aaas, nutf2, nutf2l (nuclear transport (GO:0051169))
rps27a, si:ch211-202a12, ubc, ubb, nedd8l, isg15, uba52, chfr (modification-dependent macromolecule catabolic process (GO:0043632))
ntmt2, prmt7, lcmt1, ntmt1, trmt112 (protein methylation (GO:0006479))
plekha3, arv1, cert1b, cert1a, plekha8 (intracellular lipid transport (GO:0032365))
gfm2, pelo, tfip11, mtif3, dhx8 (ribonucleoprotein complex disassembly (GO:0032988))
gfm2, pelo, vrk1, mtif3, rb1cc1 (organelle disassembly (GO:1903008))
rngtt, dusp11, rnmt, cmtr1, cmtr2 (7-methylguanosine RNA capping (GO:0009452))
apoea, cadm1b, srd5a3, hsd3b7, apoeb, cyp46a1.1, cyp46a1.5 (alcohol catabolic process (GO:0046164))
fxr1, fxr2, fmr1, pym1, cirbpa, cirbpb, upf3b, upf3a (positive regulation of cellular amide metabolic process (GO:0034250))
pxk, rgn, snx16, atp5if1b, ppifb, atp5if1a, dnajc24 (regulation of ATPase activity (GO:0043462))
cacna1g, scamp5a, cacna1hb, cacna1ha, cacna1ia (positive regulation of regulated secretory pathway (GO:1903307))
prdm12b, mtf2, phf1, jarid2b, phf19 (positive regulation of histone methylation (GO:0031062))
id1, id3, id2a, id4, id2b (negative regulation of binding (GO:0051100))
fuca2, fuca1.1, gla, gba2, naga (glycoside metabolic process (GO:0016137))
fuca2, fuca1.1, gla, gba2, naga (glycosyl compound catabolic process (GO:1901658))
zgc:110239, rps3, cyld, cradd, bcl10 (regulation of apoptotic signaling pathway (GO:2001233))
hsf1, hsf2, hsf5, hsf4, ino80, si:dkey-18a10 (regulation of DNA-templated transcription in response to stress (GO:0043620))
exosc5, exosc6, exosc7, exosc8, exosc9, exosc4 (nuclear RNA surveillance (GO:0071027))
slc7a2, slc7a1a, slc7a3a, slc7a3b, slc7a1b, zgc:175280 (L-arginine import (GO:0043091))
slc7a2, slc7a1a, slc7a3a, slc7a3b, slc7a1b, zgc:175280 (amino acid import across plasma membrane (GO:0089718))
slc7a2, slc7a1a, slc7a3a, slc7a3b, slc7a1b, zgc:175280 (L-arginine transmembrane transport (GO:1903400))
synpo2la, synpo2lb, pfn2a, pfn1, asap3, pfn2b, synpo2b (regulation of actin filament bundle assembly (GO:0032231))
shank1, si:ch1073-450f2, shank3b, shank3a, shank2b (modulation of excitatory postsynaptic potential (GO:0098815))
wapla, waplb, zgc:110269, cdca5, fen1 (regulation of sister chromatid cohesion (GO:0007063))
chmp1b, chmp2a, chmp1a, chmp2ba, chmp2bb, chmp3 (multivesicular body sorting pathway (GO:0071985))
rab11a, rab11al, arhgap44b, scrib, si:ch211-114m9, erbin (neurotransmitter receptor transport, endosome to plasma membrane (GO:0099639))
ndufs7, atp1a3a, atp1a2a, atp1a1a, atp1a1b (energy coupled proton transmembrane transport, against electrochemical gradient (GO:0015988))
cdk5rap1, cdkn1bb, cdkn1ca, cdkn1ba, cdkn1cb (negative regulation of cyclin-dependent protein kinase activity (GO:1904030))
bco2l, rpe65b, rpe65a, bco1l, bco1, rpe65c, bco2b, bco2a (carotene metabolic process (GO:0016119))
bco2l, rpe65b, rpe65a, bco1l, bco1, rpe65c, bco2b, bco2a (terpene catabolic process (GO:0046247))
rem2, rem1, rrad, ppifb, tspan13b, tspan13a, gem (regulation of cation transmembrane transport (GO:1904062))
ppip5k2, nudt3b, ippk, nudt3a, nudt4b, ppip5k1a, ppip5k1b, nudt4a (inositol phosphate metabolic process (GO:0043647))
slc5a6a, slc25a48, slc25a47b, slc5a6b, slc25a47a, slc25a29, slc25a19 (cofactor transport (GO:0051181))
chrm3b, chrm3a, adra1ba, adra1aa, adra1bb, adra1ab, adrb2a, adrb2b (regulation of smooth muscle contraction (GO:0006940))
mccc2, hmgcl, si:ch211-198n5, hmgcll1, bcat2, bcat1 (leucine metabolic process (GO:0006551))
nlgn4xa, nlgn2b, nlgn3b, nlgn2a, nlgn3a, cel.1, nlgn1, nlgn4xb (membrane assembly (GO:0071709))
nlgn4xa, nlgn2b, nlgn3b, nlgn2a, nlgn3a, cel.1, nlgn1, nlgn4xb (postsynapse assembly (GO:0099068))
p4ha1a, p4ha1b, zgc:152670, p4ha3, p4ha2, p4htma, p4htmb (4-hydroxyproline metabolic process (GO:0019471))
mapre3a, mapre3b, mapre1a, mapre1b, mapre2 (protein localization to microtubule end (GO:1905725))
